GO term: melatonin receptor activity
Species: Sus scrofa
Database: Gene Ontology annotations
Description: Combining with melatonin, N-acetyl-5-methoxytryptamine, to initiate a change in cell activity. Melatonin is a neuroendocrine substance that stimulates the aggregation of melanosomes in melanophores, thus lightening the skin.
Identifier: GO:0008502
Parent terms: is a G protein-coupled receptor activity
Aspect: molecular function
Evidence codes: IEA electronic annotation

Genes annotated directly (3):
- MTNR1B (melatonin receptor 1B): enables, IEA
- GPR50 (G protein-coupled receptor 50): enables, IEA
- MTNR1A (melatonin receptor 1A): enables, IEA
